# Mitochondrial hypertrophy

Organism: Homo sapiens
Source: Human Phenotype Ontology gene annotations

Enlargement of mitochondria. Mitochondrial hypertrophy is not discernible by light microscopy. By electron microscopy (EM), hypertrophic mitochondria have normal cristae and normal matrix density. In contrast, swollen mitochondria display swollen cristae and irregular matrix densities in EM.

Genes with this phenotype in their diseases (2):
- CHKB (choline kinase beta): megaconial type congenital muscular dystrophy (OMIM:602541, 15/15)
- GGPS1 (geranylgeranyl diphosphate synthase 1): muscular dystrophy, congenital hearing loss, and ovarian insufficiency syndrome (OMIM:619518, 1/9)

Identifier: HP:0033686
Synonyms: Megamitochondria
Parent terms: is a Abnormal mitochondrial shape
